Organism: Xenopus tropicalis
Source: Alliance of Genome Resources disease annotations
Evidence codes: IEA electronic annotation

Associated genes (1):
- ogt (O-linked N-acetylglucosamine (GlcNAc) transferase): implicated via orthology, IEA based on OGT (Hsa), sxc (Dme)

Disease: non-syndromic X-linked intellectual disability 106
A non-syndromic X-linked intellectual disability that has material basis in hemizygous mutation in OGT on chromosome Xq13.1.
Identifier: DOID:0080240
Synonyms: INTELLECTUAL DISABILITY, X-LINKED 106; MRX106; XLID106; X-linked intellectual developmental disorder 106; X-linked mental retardation 106
Parent terms: is a non-syndromic X-linked intellectual disability
